# phosphate transmembrane transporter activity

Organism: Xenopus laevis
Source: Gene Ontology annotations
Aspect: molecular function
Evidence codes: IEA electronic annotation; ISS sequence or structural similarity

Enables the transfer of phosphate ions from one side of a membrane to the other, up its concentration gradient. The transporter binds the solute and undergoes a series of conformational changes. Transport works equally well in either direction and is driven by a chemiosmotic source of energy. Secondary active transporters include symporters and antiporters.

Genes annotated directly (1):
- xpr1.L (xenotropic and polytropic retrovirus receptor 1 L homeolog): enables, ISS

Genes annotated directly: enables, IEA (7):
- ankh.S (ANKH inorganic pyrophosphate transport regulator S homeolog)
- slc20a1.L (solute carrier family 20 member 1 L homeolog)
- slc20a1.S (solute carrier family 20 member 1 S homeolog)
- slc20a2.L (solute carrier family 20 (phosphate transporter), member 2 L homeolog)
- slc20a2.S (solute carrier family 20 (phosphate transporter), member 2 S homeolog)
- slc25a3.L (solute carrier family 25 member 3 L homeolog)
- slc25a3.S (solute carrier family 25 member 3 S homeolog)

Further genes annotated to more specific terms (8):
- slc17a7.S (solute carrier family 17 (vesicular glutamate transporter), member 7 S homeolog)
- slc25a24.L (solute carrier family 25 member 24 L homeolog)
- slc37a2.S (solute carrier family 37 (glucose-6-phosphate transporter), member 2 S homeolog)
- slc34a2.L (solute carrier family 34 member 2 L homeolog)
- slc34a3.L (solute carrier family 34 (type II sodium/phosphate cotransporter), member 3 L homeolog)
- slc25a24.S (solute carrier family 25 member 24 S homeolog)
- slc37a2.L (solute carrier family 37 (glucose-6-phosphate transporter), member 2 L homeolog)
- slc34a2.S (solute carrier family 34 member 2 S homeolog)

Identifier: GO:0005315
Synonyms: inorganic phosphate transmembrane transporter activity
Parent terms: is a secondary active transmembrane transporter activity
Child terms with annotated genes: sodium:phosphate symporter activity (5); organophosphate:phosphate antiporter activity (4); phosphate ion uniporter activity (1)
